Organism: Homo sapiens
Source: Enrichr library HuBMAP ASCTplusB augmented 2022
Set type: marker genes of a cell type
Resource: https://hubmapconsortium.github.io/ccf-asct-reporter/

Genes (106):
- AC011380.8
- ADGRE2 (adhesion G protein-coupled receptor E2)
- ADGRE3 (adhesion G protein-coupled receptor E3)
- ADGRG3 (adhesion G protein-coupled receptor G3)
- ALOX5 (arachidonate 5-lipoxygenase)
- ALPL (alkaline phosphatase, biomineralization associated)
- AOAH (acyloxyacyl hydrolase)
- APOBEC3A (apolipoprotein B mRNA editing enzyme catalytic subunit 3A)
- AQP9 (aquaporin 9)
- B3GNT8 (UDP-GlcNAc:betaGal beta-1,3-N-acetylglucosaminyltransferase 8)
- C19orf38 (chromosome 19 open reading frame 38)
- C5AR1 (complement C5a receptor 1)
- CA4 (carbonic anhydrase 4)
- CAMP (cathelicidin antimicrobial peptide)
- CD14 (CD14 molecule)
- CD300E (CD300e molecule)
- CD300LB (CD300 molecule like family member b)
- CD300LF (CD300 molecule like family member f)
- CDA (cytidine deaminase)
- CEACAM3 (CEA cell adhesion molecule 3)
- CEACAM4 (CEA cell adhesion molecule 4)
- CFP (complement factor properdin)
- CLEC4E (C-type lectin domain family 4 member E)
- CLEC7A (C-type lectin domain containing 7A)
- CMTM2 (CKLF like MARVEL transmembrane domain containing 2)
- CRISPLD2 (cysteine rich secretory protein LCCL domain containing 2)
- CSF3R (colony stimulating factor 3 receptor)
- CXCR2 (C-X-C motif chemokine receptor 2)
- DGAT2 (diacylglycerol O-acyltransferase 2)
- FCGR3A (Fc gamma receptor IIIa)
- FCGR3B (Fc gamma receptor IIIb)
- FCN1 (ficolin 1)
- FFAR2 (free fatty acid receptor 2)
- FGR (FGR proto-oncogene, Src family tyrosine kinase)
- FOLR3 (folate receptor gamma)
- FPR1 (formyl peptide receptor 1)
- FPR2 (formyl peptide receptor 2)
- GLT1D1 (glycosyltransferase 1 domain containing 1)
- HAL (histidine ammonia-lyase)
- HCAR2 (hydroxycarboxylic acid receptor 2)
- HCAR3 (hydroxycarboxylic acid receptor 3)
- HCK (HCK proto-oncogene, Src family tyrosine kinase)
- HK3 (hexokinase 3)
- HSPA6 (heat shock protein family A (Hsp70) member 6)
- IRAG1 (inositol 1,4,5-triphosphate receptor associated 1)
- ITGAM (integrin subunit alpha M)
- ITGAX (integrin subunit alpha X)
- LILRA1 (leukocyte immunoglobulin like receptor A1)
- LILRA2 (leukocyte immunoglobulin like receptor A2)
- LILRA5 (leukocyte immunoglobulin like receptor A5)
- LILRA6 (leukocyte immunoglobulin like receptor A6)
- LILRB2 (leukocyte immunoglobulin like receptor B2)
- LILRB3 (leukocyte immunoglobulin like receptor B3)
- LMTK1 (lemur tail kinase 1)
- LRG1 (leucine rich alpha-2-glycoprotein 1)
- LRRC25 (leucine rich repeat containing 25)
- MCEMP1 (mast cell expressed membrane protein 1)
- MEFV (MEFV innate immunity regulator, pyrin)
- MGAM (maltase-glucoamylase)
- MMP25 (matrix metallopeptidase 25)
- MMP9 (matrix metallopeptidase 9)
- MNDA (myeloid cell nuclear differentiation antigen)
- MPEG1 (macrophage expressed 1)
- MS4A6A (membrane spanning 4-domains A6A)
- MSRB1 (methionine sulfoxide reductase B1)
- NCF1 (neutrophil cytosolic factor 1)
- NCF2 (neutrophil cytosolic factor 2)
- NFAM1 (NFAT activating protein with ITAM motif 1)
- NLRC4 (NLR family CARD domain containing 4)
- NLRP12 (NLR family pyrin domain containing 12)
- OR52K3P (olfactory receptor family 52 subfamily K member 3 pseudogene)
- ORM1 (orosomucoid 1)
- OSCAR (osteoclast associated Ig-like receptor)
- OXER1 (oxoeicosanoid receptor 1)
- P2RY13 (purinergic receptor P2Y13)
- PADI2 (peptidyl arginine deiminase 2)
- PADI4 (peptidyl arginine deiminase 4)
- PGLYRP1 (peptidoglycan recognition protein 1)
- PILRA (paired immunoglobin like type 2 receptor alpha)
- PLBD1 (phospholipase B domain containing 1)
- PRAM1 (PML-RARA regulated adaptor molecule 1)
- PROK2 (prokineticin 2)
- PTAFR (platelet activating factor receptor)
- RASGRP4 (RAS guanyl releasing protein 4)
- RBP7 (retinol binding protein 7)
- S100A12 (S100 calcium binding protein A12)
- S100A8 (S100 calcium binding protein A8)
- S100A9 (S100 calcium binding protein A9)
- SERPINA1 (serpin family A member 1)
- SIGLEC10 (sialic acid binding Ig like lectin 10)
- SIGLEC5 (sialic acid binding Ig like lectin 5)
- SIGLEC7 (sialic acid binding Ig like lectin 7)
- SIGLEC9 (sialic acid binding Ig like lectin 9)
- SIRPB1 (signal regulatory protein beta 1)
- SLC11A1 (solute carrier family 11 member 1)
- SLC7A7 (solute carrier family 7 member 7)
- SLPI (secretory leukocyte peptidase inhibitor)
- ST6GALNAC2 (ST6 N-acetylgalactosaminide alpha-2,6-sialyltransferase 2)
- STEAP4 (STEAP4 metalloreductase)
- TBXAS1 (thromboxane A synthase 1)
- TLR2 (toll like receptor 2)
- TLR8 (toll like receptor 8)
- TREM1 (triggering receptor expressed on myeloid cells 1)
- TYROBP (transmembrane immune signaling adaptor TYROBP)
- VCAN (versican)
- VNN2 (vanin 2)

Gene list: neutrophil - Blood
